Organism: Caenorhabditis elegans
Source: Gene Ontology annotations
Aspect: biological process
Evidence codes: IEA electronic annotation

Genes annotated directly (1):
- F44E2.6 (Peptide-methionine (R)-S-oxide reductase;putative methionine-R-sulfoxide reductase B): involved in, IEA

Further genes annotated to more specific terms (1):
Y116A8C.25

GO term: protein repair
The process of restoring a protein to its original state after damage by such things as oxidation or spontaneous decomposition of residues.
Identifier: GO:0030091
Parent terms: is a protein metabolic process
Child terms with annotated genes: protein deglycation (1)
